Organism: Homo sapiens
Source: miEAA, GO Annotations indirect mature

microRNAs (161):
hsa-miR-186-5p, hsa-miR-655-3p, hsa-miR-379-5p, hsa-miR-6851-5p, hsa-miR-4774-3p, hsa-miR-302b-5p, hsa-miR-6134, hsa-miR-3187-3p, hsa-miR-4464, hsa-miR-200c-3p, hsa-miR-6845-3p, hsa-miR-1227-3p, hsa-miR-429, hsa-let-7f-5p, hsa-miR-193a-3p, hsa-miR-122-5p, hsa-miR-181b-5p, hsa-miR-6510-5p, hsa-miR-16-5p, hsa-miR-211-5p, hsa-miR-8070, hsa-miR-6883-3p, hsa-miR-548b-3p, hsa-miR-372-5p, hsa-miR-4755-5p,
hsa-miR-4783-3p, hsa-miR-6499-3p, hsa-miR-3925-3p, hsa-miR-30a-5p, hsa-miR-425-5p, hsa-miR-6501-3p, hsa-miR-6808-5p, hsa-let-7d-5p, hsa-miR-4768-3p, hsa-miR-548a-3p, hsa-miR-371b-5p, hsa-miR-4687-3p, hsa-miR-374c-5p, hsa-miR-4282, hsa-miR-302d-5p, hsa-miR-615-3p, hsa-miR-6818-3p, hsa-miR-1-3p, hsa-miR-4726-5p, hsa-miR-124-3p, hsa-miR-3689d, hsa-miR-548ar-3p, hsa-let-7c-5p, hsa-miR-4722-5p, hsa-miR-335-3p,
hsa-miR-550b-2-5p, hsa-miR-377-5p, hsa-miR-548c-3p, hsa-let-7i-5p, hsa-miR-212-3p, hsa-miR-374b-5p, hsa-miR-4649-3p, hsa-miR-4533, hsa-miR-1276, hsa-miR-371a-5p, hsa-miR-504-3p, hsa-miR-614, hsa-miR-98-5p, hsa-miR-7975, hsa-miR-3202, hsa-miR-202-3p, hsa-miR-665, hsa-miR-6873-3p, hsa-miR-616-5p, hsa-miR-6833-3p, hsa-miR-7705, hsa-miR-6500-3p, hsa-miR-373-5p, hsa-miR-744-5p, hsa-miR-6831-5p,
hsa-miR-548e-3p, hsa-let-7g-5p, hsa-miR-4446-5p, hsa-miR-548g-3p, hsa-miR-623, hsa-miR-548an, hsa-miR-200b-3p, hsa-miR-6832-3p, hsa-miR-4748, hsa-miR-5582-3p, hsa-miR-8084, hsa-miR-4768-5p, hsa-miR-6132, hsa-miR-6758-3p, hsa-miR-3677-5p, hsa-let-7e-5p, hsa-miR-548av-3p, hsa-miR-18a-3p, hsa-miR-4694-3p, hsa-miR-1827, hsa-miR-325, hsa-miR-524-5p, hsa-miR-628-3p, hsa-miR-193b-3p, hsa-miR-7847-3p,
hsa-miR-329-5p, hsa-miR-940, hsa-miR-5006-3p, hsa-miR-6840-3p, hsa-miR-6828-5p, hsa-miR-132-3p, hsa-miR-3918, hsa-miR-3190-5p, hsa-miR-3692-3p, hsa-miR-24-3p, hsa-miR-1281, hsa-miR-4640-5p, hsa-miR-5571-3p, hsa-miR-4511, hsa-miR-4529-5p, hsa-miR-4500, hsa-miR-143-5p, hsa-let-7a-5p, hsa-miR-6735-3p, hsa-miR-4458, hsa-miR-196a-5p, hsa-miR-4679, hsa-miR-3658, hsa-miR-6880-5p, hsa-miR-6895-5p,
hsa-miR-3614-5p, hsa-miR-766-3p, hsa-miR-6893-5p, hsa-miR-520d-5p, hsa-miR-5698, hsa-miR-204-5p, hsa-miR-7160-5p, hsa-miR-3927-3p, hsa-miR-2278, hsa-miR-4528, hsa-miR-103b, hsa-miR-6778-3p, hsa-miR-384, hsa-miR-6836-5p, hsa-miR-26b-5p, hsa-miR-548f-3p, hsa-miR-548az-3p, hsa-miR-382-3p, hsa-miR-5582-5p, hsa-miR-4482-3p, hsa-miR-4677-3p, hsa-miR-6086, hsa-miR-3613-3p, hsa-miR-7159-3p, hsa-miR-4272,
hsa-miR-5093, hsa-miR-4704-3p, hsa-miR-328-3p, hsa-miR-3135b, hsa-miR-4524b-3p, hsa-miR-3652, hsa-let-7b-5p, hsa-miR-4430, hsa-miR-3529-5p, hsa-miR-484, hsa-miR-944

microRNA set: endonucleolytic cleavage in ITS1 to separate SSU-rRNA from 5.8S rRNA and LSU-rRNA from tricistronic rRNA transcript (SSU-rRNA, 5.8S rRNA, LSU-rRNA) (GO:0000447)
